Kinase: PAK4 (p21 (RAC1) activated kinase 4)
Organism: Homo sapiens
Source: KEA3, PhosphoSitePlus 2021 library
Content: substrates from PhosphoSitePlus

Substrates (15):
- ARHGEF2 (Rho/Rac guanine nucleotide exchange factor 2)
- CTNNB1 (catenin beta 1)
- ESR1 (estrogen receptor 1)
- FH (fumarate hydratase)
- ITGB5 (integrin subunit beta 5)
- LIMK1 (LIM domain kinase 1)
- MZF1 (myeloid zinc finger 1)
- PAK4 (p21 (RAC1) activated kinase 4)
- PXN (paxillin)
- RAN (RAN, member RAS oncogene family)
- RUNX1 (RUNX family transcription factor 1)
- SNAI2 (snail family transcriptional repressor 2)
- STMN2 (stathmin 2)
- TP53 (tumor protein p53)
- WASL (WASP like actin nucleation promoting factor)
